non-sequence-specific DNA binding, bending (GO:0044378)
Homo sapiens, miEAA, GO Annotations indirect mature

microRNAs (95):
hsa-let-7a-2-3p hsa-let-7a-3p hsa-let-7b-3p hsa-let-7f-1-3p hsa-let-7g-3p hsa-miR-100-5p hsa-miR-106a-5p hsa-miR-106b-5p hsa-miR-1228-3p hsa-miR-127-5p hsa-miR-1277-5p hsa-miR-130a-5p hsa-miR-135a-5p hsa-miR-135b-5p hsa-miR-139-5p hsa-miR-1468-3p hsa-miR-153-5p hsa-miR-155-5p hsa-miR-17-5p hsa-miR-181a-5p hsa-miR-183-3p hsa-miR-187-5p hsa-miR-190a-3p hsa-miR-20a-3p hsa-miR-20a-5p
hsa-miR-20b-5p hsa-miR-218-5p hsa-miR-222-3p hsa-miR-223-5p hsa-miR-23a-3p hsa-miR-23b-3p hsa-miR-23c hsa-miR-24-3p hsa-miR-300 hsa-miR-302f hsa-miR-3119 hsa-miR-3123 hsa-miR-3160-3p hsa-miR-329-3p hsa-miR-33a-5p hsa-miR-3609 hsa-miR-3613-3p hsa-miR-362-3p hsa-miR-3622a-3p hsa-miR-3622b-3p hsa-miR-3664-5p hsa-miR-374a-5p hsa-miR-374c-3p hsa-miR-381-3p hsa-miR-3919
hsa-miR-3924 hsa-miR-3928-5p hsa-miR-3941 hsa-miR-4325 hsa-miR-4328 hsa-miR-4452 hsa-miR-4487 hsa-miR-4502 hsa-miR-4668-3p hsa-miR-4684-5p hsa-miR-4714-5p hsa-miR-4724-5p hsa-miR-4766-3p hsa-miR-4768-5p hsa-miR-4789-5p hsa-miR-4793-3p hsa-miR-4796-3p hsa-miR-4797-5p hsa-miR-5011-5p hsa-miR-511-3p hsa-miR-514a-5p hsa-miR-519d-3p hsa-miR-526b-3p hsa-miR-544b hsa-miR-548ah-5p
hsa-miR-548az-5p hsa-miR-548c-3p hsa-miR-548l hsa-miR-548n hsa-miR-548p hsa-miR-548t-5p hsa-miR-558 hsa-miR-5580-3p hsa-miR-5692a hsa-miR-582-5p hsa-miR-603 hsa-miR-6514-3p hsa-miR-6806-3p hsa-miR-6809-3p hsa-miR-6833-3p hsa-miR-6869-5p hsa-miR-6894-3p hsa-miR-8485 hsa-miR-93-5p hsa-miR-98-3p
